nicotinate transport
Mus musculus, Gene Ontology annotations

The directed movement of a nicotinateacetate into, out of or within a cell, or between cells, by means of some agent such as a transporter or pore.

Identifier: GO:2001142
Parent terms: is a monocarboxylic acid transport; is a nitrogen compound transport
Aspect: biological process
Evidence codes: IDA direct assay; IEA electronic annotation; ISO sequence orthology

Genes annotated directly (2):
- Slc22a13 (solute carrier family 22 (organic cation transporter), member 13): involved in, IDA PMID:35144162; ISO
- Slc5a8 (solute carrier family 5 (iodide transporter), member 8): involved in, IDA PMID:15651982; IDA PMID:20211600; IEA; ISO
